negative regulation of signaling
Homo sapiens, Harmonizome dataset GO Biological Process Annotations 2023

Any process that stops, prevents, or reduces the frequency, rate or extent of a signaling process. (Gene Ontology, GO_0023057)

Link: http://amigo.geneontology.org/amigo/term/GO_0023057
Set type: biological process
Association: gene-biological process associations from curated gene annotations
Measurement: association by literature curation

Genes (29):
PPP3CA, LIF, AP1AR, OPTN, MPIG6B, ACVR1, IL1B, LDLR, KIF26A, NLRP12, IGFBP3, UBASH3B, OPRM1, PPP3CB, BRAP, FGF23, ERBB3, HHIP, ADIPOQ, TRAT1, PTPN1, VHL, INPP5D, OSM, SRMS,
IL11, PCSK9, HSP90AB1, SOCS5
